# csnk1e

Organism: Homo sapiens
Source: Harmonizome dataset GeneRIF Biological Term Annotations
Set type: biological term
Association: gene-biological term associations from literature-supported statements describing functions of genes
Measurement: association by literature curation

casein kinase 1, epsilon. The protein encoded by this gene is a serine/threonine protein kinase and a member of the casein kinase I protein family, whose members have been implicated in the control of cytoplasmic and nuclear processes, including DNA replication and repair. The encoded protein is found in the cytoplasm as a monomer and can phosphorylate a variety of proteins, including itself. This protein has been shown to phosphorylate period, a circadian rhythm protein. Two transcript variants encoding the same protein have been found for this gene. [provided by RefSeq, Feb 2014] (NCBI Entrez Gene Database, 1454)

Genes (4):
BHLHE40, CLOCK, CSNK1D, CSNK1E
